# EFNA3

Organism: Homo sapiens
Source: miEAA, miRTarBase mature

microRNAs (32):
hsa-miR-210-3p hsa-miR-330-3p hsa-miR-497-3p hsa-miR-3690 hsa-miR-4723-5p hsa-miR-151a-3p hsa-miR-4481 hsa-miR-765 hsa-miR-5698 hsa-miR-7106-5p hsa-miR-625-5p hsa-miR-7154-3p hsa-miR-1296-3p hsa-miR-4525 hsa-miR-1275 hsa-miR-7111-5p hsa-miR-4665-5p hsa-miR-4254 hsa-miR-4472 hsa-miR-4468 hsa-miR-6778-5p hsa-miR-7702 hsa-miR-2278 hsa-miR-4447 hsa-miR-4745-5p
hsa-miR-4795-5p hsa-miR-1233-5p hsa-miR-224-5p hsa-miR-6835-3p hsa-miR-6870-5p hsa-miR-5010-5p hsa-miR-6825-5p
